Organism: Homo sapiens
Source: Human Phenotype Ontology gene annotations

Genes with this phenotype in their diseases (45):
- AHCY (adenosylhomocysteinase): S-adenosylhomocysteine hydrolase deficiency (ORPHA:88618, frequent)
- ANK1 (ankyrin 1): Hereditary spherocytosis (ORPHA:822, frequent)
- B4GALT1 (beta-1,4-galactosyltransferase 1): (OMIM:620364)
- BCOR (BCL6 corepressor): Acute promyelocytic leukemia (ORPHA:520, occasional)
- CD46 (CD46 molecule): HELLP syndrome (ORPHA:244242, frequent)
- CFH (complement factor H): HELLP syndrome (ORPHA:244242, frequent)
- CFI (complement factor I): HELLP syndrome (ORPHA:244242, frequent)
- EPB42 (erythrocyte membrane protein band 4.2): Hereditary spherocytosis (ORPHA:822, frequent)
- FGA (fibrinogen alpha chain): congenital afibrinogenemia (OMIM:202400)
- FGB (fibrinogen beta chain): congenital afibrinogenemia (OMIM:202400)
- FGG (fibrinogen gamma chain): congenital afibrinogenemia (OMIM:202400)
- FIP1L1 (factor interacting with PAPOLA and CPSF1): Acute promyelocytic leukemia (ORPHA:520, occasional)
- GNA14 (G protein subunit alpha 14): Tufted angioma (ORPHA:1063, occasional); Kaposiform hemangioendothelioma (ORPHA:2122, frequent)
- HAVCR2 (hepatitis A virus cellular receptor 2): subcutaneous panniculitis-like T-cell lymphoma (OMIM:618398)
- HELLPAR (HELLP associated long non-coding RNA): HELLP syndrome (ORPHA:244242, frequent)
- HMOX1 (heme oxygenase 1): Heme oxygenase-1 deficiency (ORPHA:562509, frequent)
- IRF2BP2 (interferon regulatory factor 2 binding protein 2): Acute promyelocytic leukemia (ORPHA:520, occasional)
- LYST (lysosomal trafficking regulator): Chédiak-Higashi syndrome (ORPHA:167, occasional)
- MCM10 (minichromosome maintenance 10 replication initiation factor): immunodeficiency 80 with or without congenital cardiomyopathy (OMIM:619313, 1/1)
- MPV17 (mitochondrial inner membrane protein MPV17): mitochondrial DNA depletion syndrome 6 (hepatocerebral type) (OMIM:256810, 1/1)
- NABP1 (nucleic acid binding protein 1): Acute promyelocytic leukemia (ORPHA:520, occasional)
- NGLY1 (N-glycanase 1): Alacrimia-choreoathetosis-liver dysfunction syndrome (ORPHA:404454, occasional)
- NLRC4 (NLR family CARD domain containing 4): periodic fever-infantile enterocolitis-autoinflammatory syndrome (OMIM:616050)
- NPM1 (nucleophosmin 1): Acute promyelocytic leukemia (ORPHA:520, occasional)
- NUMA1 (nuclear mitotic apparatus protein 1): Acute promyelocytic leukemia (ORPHA:520, occasional)
- PML (PML nuclear body scaffold): Acute promyelocytic leukemia (ORPHA:520, occasional)
- PRF1 (perforin 1): Familial hemophagocytic lymphohistiocytosis (ORPHA:540, frequent); familial hemophagocytic lymphohistiocytosis 2 (OMIM:603553, 86/102)
- PRKAR1A (protein kinase cAMP-dependent type I regulatory subunit alpha): Acute promyelocytic leukemia (ORPHA:520, occasional)
- RARA (retinoic acid receptor alpha): Acute promyelocytic leukemia (ORPHA:520, occasional)
- RC3H1 (ring finger and CCCH-type domains 1): hemophagocytic lymphohistiocytosis, familial, 6 (OMIM:618998, 1/1)
- SLC19A1 (solute carrier family 19 member 1): immunodeficiency 114 (OMIM:620603, 1/1)
- SLC37A4 (solute carrier family 37 member 4): congenital disorder of glycosylation, type IIw (OMIM:619525, 2/2)
- SLC4A1 (solute carrier family 4 member 1 (Diego blood group)): Hereditary spherocytosis (ORPHA:822, frequent)
- SLC7A7 (solute carrier family 7 member 7): Lysinuric protein intolerance (ORPHA:470, occasional)
- SPTA1 (spectrin alpha, erythrocytic 1): Hereditary spherocytosis (ORPHA:822, frequent)
- SPTB (spectrin beta, erythrocytic): Hereditary spherocytosis (ORPHA:822, frequent)
- STAT3 (signal transducer and activator of transcription 3): Acute promyelocytic leukemia (ORPHA:520, occasional)
- STAT5B (signal transducer and activator of transcription 5B): Acute promyelocytic leukemia (ORPHA:520, occasional)
- STX11 (syntaxin 11): Familial hemophagocytic lymphohistiocytosis (ORPHA:540, frequent); familial hemophagocytic lymphohistiocytosis 4 (OMIM:603552, 29/31)
- STXBP2 (syntaxin binding protein 2): Familial hemophagocytic lymphohistiocytosis (ORPHA:540, frequent)
- TBL1XR1 (TBL1X/Y related 1): Acute promyelocytic leukemia (ORPHA:520, occasional)
- TNFRSF9 (TNF receptor superfamily member 9): immunodeficiency 109 with lymphoproliferation (OMIM:620282, 1/2)
- UNC13D (unc-13 homolog D): familial hemophagocytic lymphohistiocytosis 3 (OMIM:608898); Familial hemophagocytic lymphohistiocytosis (ORPHA:540, frequent)
- XIAP (X-linked inhibitor of apoptosis): X-linked lymphoproliferative disease due to XIAP deficiency (OMIM:300635, 7/8)
- ZBTB16 (zinc finger and BTB domain containing 16): Acute promyelocytic leukemia (ORPHA:520, occasional)

Phenotype: Hypofibrinogenemia
Decreased concentration of fibrinogen in the blood.
Identifier: HP:0011900
Synonyms: Low fibrinogen activity; Low fibrinogen level
Parent terms: is a Abnormality of circulating fibrinogen
